Organism: Homo sapiens
Source: miEAA, SM2miR mature

microRNAs (3):
- hsa-miR-143-3p
- hsa-miR-101-3p
- hsa-miR-145-5p

microRNA set: Sodium butyrate
